Organism: Mus musculus
Source: DIANA-TarBase v9

Targets supported by HITS-CLIP (15):
Fem1b, Irgm2, Lrrc32, Ilkap, Chd7, Fasn, Tnfrsf23, Mgat1, Hyal1, Calu, Ska2, Socs1, Tmsb4x, Rhoq, Fastkd5

microRNA: mmu-miR-5124a
